Sminthopsis granulipes: curated Gene Ontology annotations
Source: UniProt-GOA
Evidence codes: ISS sequence or structural similarity

mitochondrial inner membrane (cellular component, GO:0005743)
- MT-CYB (Cytochrome b): located in, ISS
